# blepharophimosis-impaired intellectual development syndrome

Organism: Danio rerio
Source: Alliance of Genome Resources disease annotations
Evidence codes: IEA electronic annotation

A syndrome that is characterized by a distinct facial appearance with blepharophimosis and global development delay and that has material basis in heterozygous mutation in the SMARCA2 gene on chromosome 9p24.

Associated genes (1):
- smarca2 (SWI/SNF related BAF chromatin remodeling complex subunit ATPase 2): implicated via orthology, IEA based on SMARCA2 (Hsa)

Identifier: DOID:0081442
Synonyms: BIS; SMARCA2-related blepharophimosis-intellectual disability syndrome
Parent terms: is a autosomal dominant disease; is a blepharophimosis; is a intellectual disability; is a syndrome
